Broad hallux phalanx
Homo sapiens, DisGeNET, all sources

UMLS: C4021343
Class: Anatomical Abnormality

Score 0.1 to 0.3 (17):
- BMP2 (bone morphogenetic protein 2)
- EFNB1 (ephrin B1)
- GPC4 (glypican 4)
- FGFR1 (fibroblast growth factor receptor 1)
- FGFR2 (fibroblast growth factor receptor 2)
- FLI1 (Fli-1 proto-oncogene, ETS transcription factor)
- GATA4 (GATA binding protein 4)
- GLI3 (GLI family zinc finger 3)
- KCNJ8 (potassium inwardly rectifying channel subfamily J member 8)
- ROR2 (ROR family WNT receptor 2)
- SALL1 (spalt like transcription factor 1)
- ABCC9 (ATP binding cassette subfamily C member 9)
- SATB2 (SATB homeobox 2)
- DACT1 (dishevelled binding antagonist of beta catenin 1)
- SALL4 (spalt like transcription factor 4)
- NXN (nucleoredoxin)
- SUMF1 (sulfatase modifying factor 1)
